# regulation of establishment of endothelial barrier

Organism: Gallus gallus
Source: Gene Ontology annotations
Aspect: biological process
Evidence codes: IEA electronic annotation

Any process that modulates the frequency, rate or extent of establishment of endothelial barrier.

Genes annotated directly: involved in, IEA (4):
- A0A8V0YXK2
- VCL (vinculin)
- ROCK2 (Rho associated coiled-coil containing protein kinase 2)
- PLCB1 (phospholipase C beta 1)

Further genes annotated to more specific terms (4):
ADD1, CDH5, CLDN5, S1PR2

Identifier: GO:1903140
Parent terms: is a regulation of endothelial cell development
Regulates: regulates establishment of endothelial barrier
Child terms with annotated genes: positive regulation of establishment of endothelial barrier (4)
